# transmedullary neuron Tm7

Organism: Drosophila melanogaster
Source: Alliance of Genome Resources curated wild-type expression

Transmedullary wide-field neuron that terminates in lobula layer 5 with both fine and bleb-type arborizations. It has fine arborizations in medulla layers M3, M4, M6 and M8, and bleb-type arborizations in layer M6 (Fischbach and Dittrich, 1989; Morante and Desplan, 2008). It is a cholinergic neuron (Varija Raghu et al., 2011).

Genes expressed here (2):
- ChAT (Choline acetyltransferase): (adult stage, in situ reporter) PMID:21120933
- ap (apterous): (adult stage, in situ reporter) PMID:18403201

Identifier: FBbt:00003795
Synonyms: Tm7
Parent terms: is a wide field transmedullary neuron; is a adult cholinergic neuron
